Disease: Fanconi renotubular syndrome 5
Species: Homo sapiens
Database: GenCC gene-disease validity submissions
Identifier: MONDO:0030056

Genes (1):
- NDUFAF6 (NADH:ubiquinone oxidoreductase complex assembly factor 6): limited (autosomal recessive, Ambry Genetics)
